# cardiomyopathy

Organism: Homo sapiens
Source: Rat Genome Database disease ontology annotations
Further genes annotated only to more specific terms: 794
Evidence codes: EXP inferred from experiment; HEP high-throughput expression pattern; IAGP association of genotype and phenotype; IDA direct assay; IEP expression pattern; IMP mutant phenotype; ISO sequence orthology; ISS sequence or structural similarity

A heart disease and a myopathy that is characterized by deterioration of the function of the heart muscle.

Genes annotated directly (330):
- MAPK3: EXP from CTD PMID:10620750
- JPH2: IAGP from ClinVar; IAGP from ClinVar PMID:25741868
- ZFPM2: HEP PMID:18658259
- DMD: EXP from CTD PMID:17440445; IAGP from ClinVar; IAGP from ClinVar PMID:10320864; 41 more
- NLRP3: IAGP from ClinVar PMID:11687797
- MT-CO1: EXP from CTD PMID:14568902; IAGP from ClinVar; IAGP from ClinVar PMID:15647368
- AQP2: EXP from CTD PMID:12145768
- SCN11A: IAGP from ClinVar PMID:25741868
- AKT1: EXP from CTD PMID:24448315
- LAMA4 (laminin subunit alpha 4): IAGP from ClinVar PMID:17576681; IAGP from ClinVar PMID:23861362; IAGP from ClinVar PMID:24033266; 1 more
- IL4: EXP from CTD PMID:7578376
- FHOD3: IAGP from ClinVar PMID:24088304; IAGP from ClinVar PMID:25741868
- DTNA: IAGP PMID:11238270; IAGP from ClinVar PMID:24033266
- CASZ1: IAGP from ClinVar PMID:25741868
- LOC110121486: IAGP from ClinVar PMID:14662268; IAGP from ClinVar PMID:15668942
- HECW2 (HECT, C2 and WW domain containing E3 ubiquitin protein ligase 2): IAGP from ClinVar PMID:25741868
- JUND: ameliorates, ISO PMID:30629164 | severity, IEP PMID:30629164
- ABCC9: IAGP from ClinVar; IAGP from ClinVar PMID:17576681; IAGP from ClinVar PMID:20474083; 5 more
- PTPN11: IAGP from ClinVar PMID:11704759; IAGP from ClinVar PMID:11992261; IAGP from ClinVar PMID:15121796; 2 more
- SLC6A6: IAGP from ClinVar PMID:25741868
- ANKRD1: IAGP from ClinVar PMID:17576681; IAGP from ClinVar PMID:19525294; IAGP from ClinVar PMID:19608030; 6 more
- LOC126806425: IAGP from ClinVar PMID:18414213; IAGP from ClinVar PMID:23396983; IAGP from ClinVar PMID:23975875; 2 more
- DSG2: IAGP from ClinVar PMID:12586364; IAGP from ClinVar PMID:16025435; IAGP from ClinVar PMID:16199547; 31 more
- ACADVL: IAGP from ClinVar PMID:25741868
- ADCY5: EXP from CTD PMID:18029912
- ACTN2: IAGP from ClinVar; IAGP from ClinVar PMID:14567970; IAGP from ClinVar PMID:17097056; 6 more
- MYL2: IAGP from ClinVar; IAGP from ClinVar PMID:08673105; IAGP from ClinVar PMID:09535554; 15 more
- RBCK1: IAGP from ClinVar PMID:23104095
- CAV3 (caveolin 3): IAGP from ClinVar PMID:24033266; IAGP from ClinVar PMID:25741868
- MAPK1: EXP from CTD PMID:10620750
- IRAK1: ISO PMID:23619365
- RYR2: IAGP from ClinVar PMID:11157710; IAGP from ClinVar PMID:11159936; IAGP from ClinVar PMID:11208676; 39 more
- ATP5F1B (ATP synthase F1 subunit beta): treatment, ISO PMID:17229387
- DCHS1: IAGP from ClinVar PMID:25741868
- LOC110121269: IAGP from ClinVar PMID:10973849; IAGP from ClinVar PMID:16344400; IAGP from ClinVar PMID:16453024
- NAGS: IAGP from ClinVar PMID:25741868
- RHOJ: EXP from CTD PMID:21037199
- CACNA1C-AS1: IAGP from ClinVar PMID:23861362
- PKP2: IAGP from ClinVar; IAGP from ClinVar PMID:11790773; IAGP from ClinVar PMID:15489853; 30 more
- CCN1: ameliorates, ISO PMID:27167338
- KCNH2: IAGP from ClinVar PMID:10973849; IAGP from ClinVar PMID:19716085
- MPO: IAGP from ClinVar PMID:15108282
- EDN1: EXP from CTD PMID:11589785
- TLR2: EXP from CTD PMID:15505089
- CCL2: ISO PMID:18806609
- OPA3 (outer mitochondrial membrane lipid metabolism regulator OPA3): IAGP from ClinVar PMID:25741868
- TRIM63: EXP from CTD PMID:19168726; IAGP from ClinVar PMID:25741868
- LIPT2: IAGP from ClinVar PMID:11207363
- SCN4A: IAGP from ClinVar PMID:1310898
- PLCB4 (phospholipase C beta 4): IAGP from ClinVar PMID:25741868
- MYLK2: IAGP from ClinVar PMID:11733062; IAGP from ClinVar PMID:24033266; IAGP from ClinVar PMID:25741868; 1 more
- CRYAB: IAGP from ClinVar PMID:16483541; IAGP from ClinVar PMID:17576681; IAGP from ClinVar PMID:18587492; 1 more
- RPL36A-HNRNPH2: IAGP from ClinVar PMID:11889412; IAGP from ClinVar PMID:16595074; IAGP from ClinVar PMID:1677356; 2 more
- CACNA1C: IAGP from ClinVar; IAGP from ClinVar PMID:23861362
- HGF: EXP from CTD PMID:16109756
- POMT1 (protein O-mannosyltransferase 1): IAGP PMID:22549409
- MHRT: IAGP from ClinVar PMID:15322983; IAGP from ClinVar PMID:15358028; IAGP from ClinVar PMID:15483641; 15 more
- TGFB2: IAGP from ClinVar PMID:22772368
- TSHR: IDA PMID:8796147
- TRPV4: IAGP from ClinVar PMID:25741868; IAGP from ClinVar PMID:28492532
- LAMP2: IAGP from ClinVar; IAGP from ClinVar PMID:19533775; IAGP from ClinVar PMID:23785128; 2 more
- PPP1R1A: EXP from CTD PMID:20071777
- ATP7B: IAGP from ClinVar PMID:18373411
- IGF1R: ISO PMID:17686258
- NKX2-5: IAGP from ClinVar PMID:25741868; IAGP from ClinVar PMID:28492532
- NUS1 (NUS1 dehydrodolichyl diphosphate synthase subunit): IAGP from ClinVar PMID:25741868
- LOC126806067: IAGP from ClinVar PMID:24033266; IAGP from ClinVar PMID:25741868
- MAPT: EXP from CTD PMID:29068127
- FLNC: IAGP from ClinVar; IAGP from ClinVar PMID:17576681; IAGP from ClinVar PMID:24033266; 4 more
- MIR208A: ISO PMID:26029872
- MYBPC3 (myosin binding protein C3): EXP from CTD PMID:19151713; IAGP from ClinVar; IAGP from ClinVar PMID:10521296; 86 more
- IL6: EXP from CTD PMID:10716473
- GATA1: IAGP from ClinVar PMID:23278136
- TTR: IAGP from ClinVar PMID:10211412; IAGP from ClinVar PMID:10439123; IAGP from ClinVar PMID:10453736; 10 more
- HFE: IAGP from ClinVar PMID:10381492; IAGP from ClinVar PMID:11358905 | treatment, IAGP PMID:23861158
- RPL3L: IAGP from ClinVar PMID:25741868
- TXN: ISO from CTD PMID:12221060
- MAP3K5: EXP from CTD PMID:18342293
- OCRL: IAGP from ClinVar PMID:25741868
- MIR433: IEP PMID:27698941
- TNNC1: IAGP from ClinVar PMID:24033266; IAGP from ClinVar PMID:25351510; IAGP from ClinVar PMID:25741868
- SGCB: EXP from CTD PMID:21037199
- ADRB2: EXP from CTD PMID:25193472
- CALM2: IAGP from ClinVar PMID:28492532
- MAP3K7: IAGP from ClinVar PMID:25741868
- PRKAG2: IAGP from ClinVar PMID:10355918; IAGP from ClinVar PMID:11748095; IAGP from ClinVar PMID:14519435; 9 more
- CTF1: IAGP from ClinVar PMID:24033266; IAGP from ClinVar PMID:25741868
- PYCR1: IAGP from ClinVar PMID:25741868
- TNNT2: EXP from CTD PMID:14745153; IAGP from ClinVar; IAGP from ClinVar PMID:10085122; 37 more
- APP: EXP from CTD PMID:29068127
- VEGFA (vascular endothelial growth factor A): ISO PMID:10229225
- ATAD3A: IAGP from ClinVar PMID:25741868
- CACNA1S: IAGP from ClinVar PMID:19825159
- EP300: IAGP from ClinVar PMID:25741868; IEP PMID:20375365
- CACNB2: IAGP from ClinVar PMID:23861362; IAGP from ClinVar PMID:25650408; IAGP from ClinVar PMID:25741868
- FKTN: IAGP from ClinVar PMID:14627679; IAGP from ClinVar PMID:25741868
- MT-TG: IAGP from ClinVar PMID:31965079
- CAPN3: IAGP from ClinVar PMID:15221789
- PRKAA2: EXP from CTD PMID:21037199
- UTS2R: ISO PMID:18280445
- LOC126806427: IAGP from ClinVar PMID:18414213; IAGP from ClinVar PMID:23861362; IAGP from ClinVar PMID:24033266
- FKRP: IAGP from ClinVar PMID:16368217
- DYNC1H1: IAGP from ClinVar PMID:28492532
- IRF8: ameliorates, ISO PMID:24526256
- UBE3A: IAGP from ClinVar PMID:25212744
- NPPB: EXP from CTD PMID:14745153
- EMD: IAGP from ClinVar PMID:24033266; IAGP from ClinVar PMID:25741868
- AVP: EXP from CTD PMID:12145768
- OLR1: EXP from CTD PMID:16055083
- ANK2: IAGP from ClinVar PMID:15178757; IAGP from ClinVar PMID:17161064; IAGP from ClinVar PMID:23861362; 2 more
- TCAP (titin-cap): IAGP from ClinVar PMID:16911908; IAGP from ClinVar PMID:19035361; IAGP from ClinVar PMID:23861362; 3 more
- GFER: IAGP from ClinVar PMID:25741868
- POLG: IAGP from ClinVar PMID:12210792; IAGP from ClinVar PMID:18546365; IAGP from ClinVar PMID:25741868; 1 more
- MFN2: IAGP from ClinVar PMID:18458227
- SRF: IDA PMID:12874181
- PSEN1: EXP from CTD PMID:29068127
- GTPBP3: IAGP from ClinVar PMID:25741868
- PDK2: EXP from CTD PMID:21037199
- GPD1L (glycerol-3-phosphate dehydrogenase 1 like): IAGP from ClinVar PMID:23861362
- ABCC2: EXP from CTD PMID:33171190
- LEPR: EXP from CTD PMID:33345901
- SCO2 (synthesis of cytochrome C oxidase 2): EXP from CTD PMID:16326995
- SGCA (sarcoglycan alpha): IAGP from ClinVar PMID:12746421; IAGP from ClinVar PMID:25741868
- LOC126861897: IAGP from ClinVar PMID:12707239; IAGP from ClinVar PMID:15483641; IAGP from ClinVar PMID:16858239; 9 more
- XDH: treatment, ISO PMID:23751350; ISO PMID:25889404
- DSP: IAGP from ClinVar; IAGP from ClinVar PMID:10395892; IAGP from ClinVar PMID:10594734; 52 more
- SDHD: IAGP from ClinVar PMID:26008905
- PTEN: IAGP from ClinVar PMID:10866302
- PTGS2: EXP from CTD PMID:11978490
- MYH7: IAGP from ClinVar; IAGP from ClinVar PMID:1; IAGP from ClinVar PMID:10024460; 112 more
- NEXN: IAGP from ClinVar PMID:17576681; IAGP from ClinVar PMID:19881492; IAGP from ClinVar PMID:24033266; 1 more
- IL1A: EXP from CTD PMID:7979221
- MMP9: IEP PMID:16681691 | treatment, ISO PMID:21810612
- APOA1-AS: IAGP from ClinVar PMID:25741868
- MLYCD: IAGP PMID:10455107
- RNU4ATAC: IAGP from ClinVar PMID:25326637
- EPG5: EXP from CTD PMID:23222957
- DSCAS: IAGP from ClinVar PMID:16199547; IAGP from ClinVar PMID:20864495
- GJB2: IAGP from ClinVar PMID:10376574
- TTN: IAGP from ClinVar; IAGP from ClinVar PMID:10462489; IAGP from ClinVar PMID:11310621; 22 more
- ADCYAP1: EXP from CTD PMID:20378996
- LOC129931597: IAGP from ClinVar PMID:12920062; IAGP from ClinVar PMID:22413764; IAGP from ClinVar PMID:25741868
- ITGA7: treatment, ISO PMID:15632017
- KCND3: IAGP from ClinVar PMID:25741868
- LMNA: IAGP from ClinVar; IAGP from ClinVar PMID:10080180; IAGP from ClinVar PMID:10580070; 55 more
- DSC2: IAGP from ClinVar PMID:1245073; IAGP from ClinVar PMID:16199547; IAGP from ClinVar PMID:17576681; 27 more
- TTN-AS1: IAGP from ClinVar PMID:17344846; IAGP from ClinVar PMID:17576681; IAGP from ClinVar PMID:18414213; 12 more
- MYBPHL: IAGP from ClinVar PMID:25741868
- LOC126806431: IAGP from ClinVar PMID:23861362; IAGP from ClinVar PMID:24033266; IAGP from ClinVar PMID:25741868
- ILK: IAGP from ClinVar PMID:24033266
- SLC22A5 (solute carrier family 22 member 5): IAGP PMID:15487009
- NOS1 (nitric oxide synthase 1): ISO PMID:17721248
- GAA: IAGP from ClinVar PMID:11949932
- LOC130058878: IAGP from ClinVar PMID:24033266; IAGP from ClinVar PMID:25741868
- DGAT1: IMP PMID:21220706
- INSR: ISO PMID:11877471
- GRIN2B: IAGP from ClinVar PMID:25741868
- UTS2: IEP PMID:12791592; ISO PMID:18280445
- CAT: EXP from CTD PMID:11800590
- MPDU1: IAGP from ClinVar PMID:25741868
- NDUFS2: EXP from CTD PMID:14729820
- TXNRD3: EXP from CTD PMID:36421005
- AKAP9: IAGP from ClinVar PMID:23861362; IAGP from ClinVar PMID:25016126; IAGP from ClinVar PMID:25741868
- OXTR: IAGP from ClinVar PMID:14672715; IAGP from ClinVar PMID:24033266; IAGP from ClinVar PMID:25741868
- CACNA1A: IAGP from ClinVar PMID:28492532
- MIR30E: treatment, ISO PMID:27633839
- JUP: IAGP PMID:10902626; IAGP from ClinVar PMID:16467215; IAGP from ClinVar PMID:23396983; 3 more
- MYH6: IAGP from ClinVar; IAGP from ClinVar PMID:16199547; IAGP from ClinVar PMID:17576681; 9 more
- BAG3: IAGP from ClinVar PMID:21353195; IAGP from ClinVar PMID:21361913; IAGP from ClinVar PMID:23861362; 2 more
- DPM3: IAGP from ClinVar PMID:25741868
- GJD2-DT: IAGP from ClinVar PMID:10966831; IAGP from ClinVar PMID:17576681; IAGP from ClinVar PMID:2255271; 1 more
- TAB2: IAGP PMID:28464518; IAGP PMID:29700987
- LOC126806068: IAGP from ClinVar PMID:24033266; IAGP from ClinVar PMID:24631775
- TP53: EXP from CTD PMID:31618665; IAGP from ClinVar PMID:11429705; ISO from CTD PMID:16013437
- SCN5A: IAGP from ClinVar; IAGP from ClinVar PMID:10508990; IAGP from ClinVar PMID:10961955; 22 more
- GLA: IAGP from ClinVar PMID:11668641; IAGP from ClinVar PMID:11828341; IAGP from ClinVar PMID:11889412; 4 more
- VANGL1: IAGP from ClinVar PMID:24033266
- GOT1: ISO PMID:20733562
- ADCY3: ISO PMID:19003918
- DSP-AS1: IAGP from ClinVar PMID:24033266; IAGP from ClinVar PMID:25741868
- RAD51: treatment, ISO PMID:22384017
- RUNX1: IEP PMID:12937148
- HBB (hemoglobin subunit beta): IAGP from ClinVar PMID:11830454
- CASQ2 (calsequestrin 2): IAGP from ClinVar; IAGP from ClinVar PMID:17881003; IAGP from ClinVar PMID:20530761; 3 more
- MYOZ2 (myozenin 2): IAGP from ClinVar PMID:17347475; IAGP from ClinVar PMID:23861362; IAGP from ClinVar PMID:24033266; 1 more
- ABCB1: ISO from CTD PMID:33171190
- LOC126806423: IAGP from ClinVar PMID:23861362; IAGP from ClinVar PMID:23975875; IAGP from ClinVar PMID:24033266; 1 more
- FKBP1B: ISO PMID:19000375
- GRK2: EXP from CTD PMID:17008600
- LOC126806430: IAGP from ClinVar PMID:25741868
- SLC6A8: IAGP from ClinVar PMID:25741868
- FASLG: EXP from CTD PMID:16324756
- ITGB1: EXP from CTD PMID:18340010
- FLNC-AS1: IAGP from ClinVar PMID:21270786; IAGP from ClinVar PMID:25741868
- LDB3: IAGP from ClinVar PMID:11696561; IAGP from ClinVar PMID:14662268; IAGP from ClinVar PMID:15668942; 9 more
- CD36: treatment, ISO PMID:17363697
- CHRNB2: IAGP from ClinVar PMID:26467025
- TXNRD2: IAGP from ClinVar PMID:25741868; IAGP from ClinVar PMID:28492532
- KCNE1: IAGP from ClinVar PMID:10807545; IAGP from ClinVar PMID:10973849
- DES (desmin): IAGP from ClinVar; IAGP from ClinVar PMID:10430757; IAGP from ClinVar PMID:14724127; 11 more
- SOD2: EXP from CTD PMID:23536361; IAGP PMID:15591282; ISO PMID:15890620
- ADAM10: ISO PMID:24244825
- COX15: IAGP from ClinVar PMID:25741868
- CDK13: IAGP from ClinVar PMID:25741868
- ALPK3: IAGP from ClinVar; IAGP from ClinVar PMID:21441111; IAGP from ClinVar PMID:25741868
- LOC129999273: IAGP from ClinVar PMID:25741868
- SMAD3: IAGP from ClinVar PMID:25741868
- METTL14: EXP from CTD PMID:34648132
- LOC126806420: IAGP from ClinVar PMID:24033266
- KCNJ8-AS1: IAGP from ClinVar PMID:12166651; IAGP from ClinVar PMID:17245405
- RAF1: IAGP from ClinVar PMID:17603483; IAGP from ClinVar PMID:28492532
- SCN3B: IAGP from ClinVar PMID:23257389
- GLB1 (galactosidase beta 1): IAGP from ClinVar PMID:11511921
- SGCD: EXP from CTD PMID:20675662; IAGP from ClinVar PMID:24033266; IAGP from ClinVar PMID:25741868 | severity, ISO PMID:10481911; ISO PMID:23695275 | treatment, ISO PMID:19218289
- HFE-AS1: IAGP from ClinVar PMID:11358905
- NCOA6: ISO PMID:26029872
- HCN4: IAGP from ClinVar PMID:23623143; IAGP from ClinVar PMID:25741868
- LOC126806426: IAGP from ClinVar PMID:23861362
- PRDM16: IAGP from ClinVar PMID:25741868
- VCL: IAGP from ClinVar PMID:15331426; IAGP from ClinVar PMID:16712796; IAGP from ClinVar PMID:17576681; 5 more
- STK11: IAGP from ClinVar PMID:25741868
- STAT3 (signal transducer and activator of transcription 3): EXP from CTD PMID:10618415; ISO PMID:23619365
- CS: EXP from CTD PMID:14568902
- CYP2C9 (cytochrome P450 family 2 subfamily C member 9): EXP from CTD PMID:16580879
- NONO: IAGP PMID:31883306
- POMC: EXP from CTD PMID:6143199
- PDE2A: ISO PMID:19003918
- SCN10A: IAGP from ClinVar PMID:25741868
- MYL3: IAGP from ClinVar PMID:08673105; IAGP from ClinVar PMID:11174330; IAGP from ClinVar PMID:12021217; 11 more
- LZTR1: IAGP from ClinVar PMID:25741868
- LOC126806424: IAGP from ClinVar PMID:23861362; IAGP from ClinVar PMID:24033266
- DNMT1: IAGP from ClinVar PMID:17576681; ISO PMID:32051532
- MIPEP: IAGP from ClinVar PMID:25741868; IAGP from ClinVar PMID:27799064
- TBX19: IAGP from ClinVar PMID:25741868
- SLC25A42: IAGP from ClinVar PMID:25741868
- HTRA2: ISO PMID:22976834
- MYOT: EXP from CTD PMID:15111675
- LOC126806429: IAGP from ClinVar PMID:24033266
- HESX1: IAGP from ClinVar PMID:19093031
- PKD2L2-DT (PKD2L2 divergent transcript): IAGP from ClinVar PMID:25741868
- LOC129935182: IAGP from ClinVar PMID:18948003
- MAPK11: EXP from CTD PMID:10620750
- DNMT3A: IAGP from ClinVar PMID:25741868
- BIN1: IAGP from ClinVar PMID:22960267
- SYNE1: IAGP from ClinVar PMID:25741868
- SLC4A3: IAGP from ClinVar PMID:25741868
- ACE2: EXP from CTD PMID:28445944
- FAS: EXP from CTD PMID:10716473
- ALMS1: IAGP from ClinVar PMID:24595103; IAGP from ClinVar PMID:25741868
- GATA5: IAGP from ClinVar PMID:25741868
- TMEM70: EXP from CTD PMID:18953340
- TAFAZZIN: IAGP from ClinVar PMID:11238270; IAGP from ClinVar PMID:25741868; ISS from MouseDO
- NOS3: ISO PMID:17589825 | susceptibility, IAGP PMID:25699607
- EMC1: IAGP from ClinVar PMID:25741868
- LOC130004109: IAGP from ClinVar PMID:25741868
- KCNQ1: IAGP from ClinVar PMID:14661677
- ABCB4: IAGP from ClinVar PMID:17726488
- PDLIM3: IAGP from ClinVar PMID:24033266; IAGP from ClinVar PMID:25741868
- TNNI3 (troponin I3, cardiac type): EXP from CTD PMID:17587482; IAGP from ClinVar; IAGP from ClinVar PMID:10098965; 27 more
- PHACTR1: IEP PMID:26098115
- PMM2: IAGP from ClinVar PMID:10386614
- MMP2: IEP PMID:16681691
- MAPK14: EXP from CTD PMID:10620750
- DSG2-AS1: IAGP from ClinVar PMID:16773573; IAGP from ClinVar PMID:20031617; IAGP from ClinVar PMID:20716751; 6 more
- LOC129935183: IAGP from ClinVar PMID:24033266
- ACTC1: IAGP from ClinVar; IAGP from ClinVar PMID:10494087; IAGP from ClinVar PMID:10966831; 3 more
- ILDR1: IAGP from ClinVar PMID:24033266
- OPA1: onset, ISO PMID:23316298
- LOC114827850: IAGP from ClinVar PMID:08673105; IAGP from ClinVar PMID:25741868
- MYPN: IAGP from ClinVar; IAGP from ClinVar PMID:22286171; IAGP from ClinVar PMID:22892539; 3 more
- SOS1: IAGP from ClinVar PMID:21340158; IAGP from ClinVar PMID:25741868
- YWHAH (tyrosine 3-monooxygenase/tryptophan 5-monooxygenase activation protein eta): EXP from CTD PMID:18342293
- KL: EXP from CTD PMID:40521670
- CASR: ISO PMID:19188910
- TRPM4: IAGP from ClinVar; IAGP from ClinVar PMID:21887725; IAGP from ClinVar PMID:23382873; 1 more
- TMPO: IAGP from ClinVar PMID:23861362
- ADIPOQ: ISO PMID:23723143 | disease progression, IEP PMID:21278397 | treatment, IMP PMID:23723143
- ABCG2: EXP from CTD PMID:33171190
- THPO: EXP from CTD PMID:16651473
- HSPE1: EXP from CTD PMID:12967636
- RYR1: IAGP from ClinVar PMID:25741868
- EPO: EXP from CTD PMID:16449733
- PCCB: IAGP from ClinVar PMID:22033733
- CSRP3-AS1: IAGP from ClinVar PMID:25741868
- NCAM1: IEP PMID:23462508
- HSPD1 (heat shock protein family D (Hsp60) member 1): EXP from CTD PMID:12967636
- AGT (angiotensinogen): EXP from CTD PMID:12145768
- AARS1: IAGP from ClinVar PMID:25741868
- FHL2: IAGP from ClinVar PMID:17416352; IAGP from ClinVar PMID:24033266; IAGP from ClinVar PMID:25741868
- HCN2: IAGP from ClinVar PMID:25741868
- CSRP3: IAGP from ClinVar; IAGP from ClinVar PMID:12642359; IAGP from ClinVar PMID:16352453; 6 more
- CBR1: EXP from CTD PMID:11016643
- LOC126861898: IAGP from ClinVar PMID:10328076; IAGP from ClinVar PMID:10862102; IAGP from ClinVar PMID:11748309; 13 more
- ABL1: IAGP from ClinVar PMID:25741868
- LOC129935184: IAGP from ClinVar PMID:23861362
- PRKCE: EXP from CTD PMID:15242976
- KLK1: IDA PMID:15117887
- MT-TL1: IAGP from ClinVar PMID:1677065; IAGP PMID:7906985
- ATF3: EXP from CTD PMID:25136830
- TUBB4B: IAGP from ClinVar PMID:25741868
- LOC126806421: IAGP from ClinVar PMID:24033266
- IL1B: EXP from CTD PMID:7979221
- LDHA: EXP from CTD PMID:15231041
- MIF (macrophage migration inhibitory factor): ISO PMID:15879312
- PARP1: EXP from CTD PMID:20561897
- TIMP2: ISO PMID:17982970
- LOC126806422: IAGP from ClinVar PMID:10462489; IAGP from ClinVar PMID:23396983; IAGP from ClinVar PMID:23861362; 2 more
- SOD1: ISO PMID:15890620
- BRAF: IAGP from ClinVar PMID:24033266
- TMOD1: IAGP from ClinVar PMID:25741868
- CPS1: IAGP from ClinVar PMID:25741868
- BDKRB2: EXP from CTD PMID:10614985
- TNF: EXP from CTD PMID:10716473 | treatment, ISO PMID:24441175
- PLN: IAGP from ClinVar PMID:12639993; IAGP from ClinVar PMID:23396983; IAGP from ClinVar PMID:25741868
- MECP2: IAGP from ClinVar PMID:25741868
- RBM20: IAGP from ClinVar; IAGP from ClinVar PMID:19712804; IAGP from ClinVar PMID:20590677; 4 more
- TMEM43: IAGP from ClinVar; IAGP from ClinVar PMID:16199547; IAGP from ClinVar PMID:16783378; 15 more
- TPM1 (tropomyosin 1): IAGP from ClinVar PMID:10400910; IAGP from ClinVar PMID:12860912; IAGP from ClinVar PMID:16005017; 10 more
- LPL: EXP from CTD PMID:10533957
- PPARD: EXP from CTD PMID:20075336
- ACADM: IAGP from ClinVar PMID:11346377
- SOX6: ISO PMID:26029872
- LOC126805877: IAGP from ClinVar PMID:10908904; IAGP from ClinVar PMID:24033266; IAGP from ClinVar PMID:28492532
- ADORA2A: EXP from CTD PMID:20363887
- GNAI2: ISO PMID:19003918
- LOC114827851: IAGP from ClinVar PMID:20656787; IAGP from ClinVar PMID:25741868
- CALR3: IAGP from ClinVar PMID:25741868
- MYL4: IMP PMID:29080865; ISO PMID:29080865
- NDUFV2: EXP from CTD PMID:14729820
- AVPR2: EXP from CTD PMID:12145768

Genes annotated directly: IAGP from ClinVar (10):
ASH1L, HNRNPU, HSPB1, INTS1, KRAS, MYLK3, NEBL, SCN1B, UMPS, USP9X

Genes annotated directly: ISS from MouseDO (7):
- ACSL1 (acyl-CoA synthetase long chain family member 1)
- ATP6V0D1 (ATPase H+ transporting V0 subunit d1)
- CXCR4 (C-X-C motif chemokine receptor 4)
- IFNG (interferon gamma)
- LEMD2 (LEM domain nuclear envelope protein 2)
- LRP1 (LDL receptor related protein 1)
- PPARGC1A (PPARG coactivator 1 alpha)

Shown not to apply (2):
- HFE : no association, IAGP PMID:23861158
- KRAS : no association, ISO PMID:24259500

Identifier: DOID:0050700
Synonyms: cardiomyopathies; cardiomyopathy with or without skeletal myopathy; Myocardial Disease; Myocardial Diseases; Myocardiopathies; Myocardiopathy
Parent terms: is a heart disease
Child terms with annotated genes: Keshan disease (3); Danon disease (1); intrinsic cardiomyopathy (680); neurodevelopmental disorder with cardiomyopathy, spasticity, and brain abnormalities (1); adult-onset myofibrillar myopathy 2A (1); mitochondrial DNA depletion syndrome 12a (1); Sengers syndrome (3); mitochondrial DNA depletion syndrome 12b (1); congenital myopathy 5 (18); autosomal recessive limb-girdle muscular dystrophy type 2D (3); linear skin defects with multiple congenital anomalies 3 (1); Uruguay faciocardiomusculoskeletal syndrome (1); endocardial fibroelastosis (48); endomyocardial fibrosis (19); Kearns-Sayre syndrome (4); systemic primary carnitine deficiency disease (3); extrinsic cardiomyopathy (132); myocarditis (121); Mitochondrial Cardiomyopathy (5); Atrial Dilation and Standstill (4); Roifman Syndrome (2); nonischemic cardiomyopathy (10); Chagas Cardiomyopathy (8); Hypertaurinuric Cardiomyopathy (1); ARRHYTHMOGENIC CARDIOMYOPATHY WITH VARIABLE ECTODERMAL ABNORMALITIES (1); Diabetic Cardiomyopathies (64); Myocardial Reperfusion Injury (293)
